Disease: graft-versus-host disease
Species: Saccharomyces cerevisiae S288C
Database: Alliance of Genome Resources disease annotations
Description: An immune system disease that is characterized by recognition by mature donor T cells, that contaminate the allogeneic bone marrow, of the recipient's tissue as foreign, causing a severe inflammatory disease characterized by rashes, diarrhea, and liver disease, and that has material basis in an associated with variation in the interleukin-10 gene (IL10) on chromosome 1q32.
Identifier: DOID:0081267
Synonyms: Graft-Versus-Host Diseases; Graft vs Host Disease; Graft-vs-Host Diseases; GVHD; GVHDS; Homologous Wasting Disease
Parent terms: is a immune system disease
Evidence codes: IEA electronic annotation

Associated genes (7):
- PTP1 (tyrosine protein phosphatase PTP1): implicated via orthology, IEA based on PTPN22 (Hsa)
- SSA2 (Hsp70 family chaperone SSA2): marker via orthology, IEA based on Hspa1a (Rno), Hspa1b (Rno); IEA based on Hspa8 (Rno)
- MET13 (methylenetetrahydrofolate reductase (NAD(P)H) MET13): implicated via orthology, IEA based on MTHFR (Hsa)
- MET12 (methylenetetrahydrofolate reductase (NAD(P)H) MET12): implicated via orthology, IEA based on MTHFR (Hsa)
- SSA4 (Hsp70 family chaperone SSA4): marker via orthology, IEA based on Hspa1a (Rno), Hspa1b (Rno); IEA based on Hspa8 (Rno)
- SSA3 (Hsp70 family ATPase SSA3): marker via orthology, IEA based on Hspa1a (Rno), Hspa1b (Rno); IEA based on Hspa8 (Rno)
- SSA1 (Hsp70 family ATPase SSA1): marker via orthology, IEA based on Hspa8 (Rno); IEA based on Hspa1a (Rno), Hspa1b (Rno)
